Organism: Homo sapiens
Source: miEAA, miRPathDB GO Biological process mature

microRNAs (2):
- hsa-miR-155-5p
- hsa-miR-92a-3p

microRNA set: clathrin coat assembly
